Regulator: mmu-miR-875-5p
Species: Mus musculus
Database: RegNetwork

Targets (204):
Abhd3 Acvr2a Adamts1 Aldh1a2 Amtn Aqp11 Aqr Asah2 Asb7 Atg101 Atl2 Atp13a5 Atxn1 B3gat2 Bcl7a Bex4 Bin1 Bpifa3 Brwd3 C2cd3 Camkv Carmil1 Casd1 Ccny Cd247
Ceacam1 Cecr2 Cep135 Clcn3 Clec2m Commd3 Cpt1c Crebl2 Cryl1 Dancr Dazap2 Dcaf1 Ddx17 Ddx50 Dgkh Dipk2b Dtx4 Eda Edc4 Edn1 Eif1b Elavl4 Ep300 Epb41 Fbxl12
Fgd6 Foxc2 Foxo1 Fubp1 Gabrg2 Galk2 Galnt3 Gltp Gnpnat1 Gpr37 Grb7 Gria3 Hnrnpdl Il7 Ino80d Insig2 Ints8 Iqsec3 Irf1 Irf9 Irs1 Itfg1 Itprid2 Ivns1abp Kirrel1
Klhdc3 Klra2 Klra3 Kmt5c Knstrn Ky Lats2 Lmcd1 Lrrc8e Lrrn2 Luc7l3 Map1b Mdga1 Metap2 Mfsd2a Mga Mylip Myo9a Mypop Myt1 Naa25 Ncbp1 Ncoa2 Ndn Nectin3
Nedd4l Negr1 Nfyb Nlgn1 Nufip2 Nwd2 Odf2 Onecut2 Orc4 Pcp4 Pea15a Phactr2 Phactr3 Phtf2 Pitpna Pkd2 Pkp2 Plau Polr1b Pou4f1 Ppm1e Ppp2r5d Ppp4r4 Ppt2 Ptger4
Ptpn11 Ptpn12 Qdpr Rab9b Rasal3 Rbm3 Rc3h1 Relb Retreg1 Rev1 Rhpn2 Rnf139 Rnf215 Rreb1 Runx1t1 Rybp Samd9l Satb2 Scaf4 Sec14l3 Sema6d Septin3 Set Sgce Sinhcaf
Slc12a1 Slc17a7 Slc38a5 Slc49a3 Slitrk3 Smad2 Smarcd2 Spc25 Spire1 Spryd3 Ssbp3 St6galnac3 Stag2 Stau2 Stc1 Styx Surf2 Sybu Syde1 Tada1 Taf5 Tagln Tatdn1 Tbx18 Tent4b
Tfcp2l1 Timm10 Tlcd4 Tmed7 Tmem108 Tmem131 Tmem168 Tnfsf11 Tnfsf14 Tob2 Treml1 Ubap2l Uqcc1 Usf2 Vamp1 Wapl Wdr45b Wdr47 Wdr6 Xlr Yaf2 Zbtb10 Zcchc2 Zfhx3 Zfp276
Zfp608 Zfp652 Zfta Zmat1
